Organism: Homo sapiens
Source: DisGeNET, all sources
Class: Disease or Syndrome

Score 0.3 or more (3):
TSHB, TRHR, SLC30A10

Score 0.1 to 0.3 (31):
- POU1F1 (POU class 1 homeobox 1)
- POMC (proopiomelanocortin)
- PROP1 (PROP paired-like homeobox 1)
- LHX3 (LIM homeobox 3)
- HESX1 (HESX homeobox 1)
- LHX4 (LIM homeobox 4)
- BRAF (B-Raf proto-oncogene, serine/threonine kinase)
- CTNNB1 (catenin beta 1)
- GH1 (growth hormone 1)
- GLI2 (GLI family zinc finger 2)
- GLI3 (GLI family zinc finger 3)
- LEP (leptin)
- LEPR (leptin receptor)
- MEN1 (menin 1)
- NF2 (NF2, moesin-ezrin-radixin like (MERLIN) tumor suppressor)
- OTX2 (orthodenticle homeobox 2)
- PCSK1 (proprotein convertase subtilisin/kexin type 1)
- PDGFB (platelet derived growth factor subunit B)
- POU3F4 (POU class 3 homeobox 4)
- PRL (prolactin)
- SMARCB1 (SWI/SNF related BAF chromatin remodeling complex subunit B1)
- SOX2 (SRY-box transcription factor 2)
- SOX3 (SRY-box transcription factor 3)
- AIP (AHR interacting HSP90 co-chaperone)
- ARNT2 (aryl hydrocarbon receptor nuclear translocator 2)
- SUFU (SUFU negative regulator of hedgehog signaling)
- RBM28 (RNA binding motif protein 28)
- CDH23 (cadherin related 23)
- TMEM67 (transmembrane protein 67)
- HJV (hemojuvelin BMP co-receptor)
- SOX2-OT (SOX2 overlapping transcript)

Score below 0.1, mostly text-mined (13):
SLC20A1 IGSF1 CDKN1C ACE ELN GHRHR GTF2I IGHD SOD1 SST TNF TRH GTF2IRD1

Disease: Secondary hypothyroidism
UMLS: C3665349
